Organism: Homo sapiens
Source: Enrichr library ARCHS4 TFs Coexp
Set type: genes whose expression correlates most with the named gene across public RNA-seq samples
Resource: http://amp.pharm.mssm.edu/archs4

Genes (299):
KIRREL1, G3BP1, SYNCRIP, SPINDOC, SEPTIN11, KIF11, VRTN, FOXD1, CKAP4, YAP1, DLGAP5, KPNB1, CCND1, NONO, MELK, TNFRSF10D, DIAPH3, TUBB6, NACC1, SALL4, RCOR2, WWTR1, EPHA2, TENM3, NAP1L1,
SUPT16H, KIF14, IL17RD, SMS, POLR3G, QSER1, COL13A1, POGLUT3, SMC4, LRP6, SGO1, CTNNAL1, PAICS, VEGFC, SLC39A10, PLOD2, LAMB1, ADGRL2, NT5E, PXDN, IGF2BP2, NES, NDC80, SMARCC1, BMPR1A,
TOP2A, ADAMTS12, CALD1, FN1, EXTL2, ALDH7A1, ITGA6, TIMELESS, CRIM1, HNRNPA2B1, SCARF2, DCBLD2, SYDE1, RAB34, CD276, CDC25A, E2F7, TSPAN6, GTSE1, BCAT1, ZIC2, NCAPG, VCL, IGF2BP1, DOCK1,
CENPO, CCNG1, GPC4, TMEM158, PODXL, INHBA, COL4A5, PLEKHA8, CSE1L, SEPTIN10, IKBIP, UBFD1, KIF15, MFAP2, NUCKS1, ADH5, XPO1, PTK7, TRIM71, GPR176, PTPN14, NECTIN3, MEST, SLC16A1, TRAM2,
PIMREG, GNPNAT1, CTBP2, SLC7A3, PLAU, NSD2, PRTG, COL5A2, HJURP, WNT5B, BUB1B, BUB1, TPM1, ZNF532, LAPTM4B, NT5DC2, FERMT2, SINHCAF, FZD8, GJC1, TEAD2, F2RL1, RBPMS2, FGF5, HMGA1,
IPO7, SMO, TUBB, PHC1, IPO5, TEAD3, NPM1, TPM4, COL26A1, CENPE, PLOD1, FRAS1, G2E3, PTPN13, SPRY4, LAMC1, MTHFD1L, FRMD6, SERPINH1, KIF23, GFPT2, LOXL2, ASPM, NXN, HSP90B1,
CCN1, SEPTIN2, MSH6, FBN3, ILF3, HELLS, FGFR1, P3H3, KIF4A, DEPDC1B, CKS2, SLC38A2, AJUBA, ECT2, RAI14, JPT2, GOLGA2P2Y, PSIP1, LIN28A, ITGB1, CACHD1, MMP1, ARSI, KDM1A, HSPD1,
DHFR, LLGL1, PAWR, MFGE8, TMPO, TNFRSF10B, ZIC5, MAD2L1, NASP, RBFOX2, BCAR1, MDK, CKAP2L, COL2A1, ITGA3, GLI2, FZD2, SEPHS1, SH3BP4, FZD7, FKBP10, HSBP1, CAVIN1, FOXC2, LDHB,
SPDL1, HNRNPD, RMI2, TRIM24, IRS1, SMURF2, NCAPD2, DZIP1, HNRNPA3, GULP1, ADAMTS6, ARHGAP11A, SAE1, CBX2, COL4A6, FOSL1, KNOP1, CBX1, AMOTL2, YES1, SMARCA1, MMP14, XRCC5, ID3, TNPO1,
CTPS1, ASAP2, BMAL2, PRR11, GPX8, SFRP2, PARD3, TEAD1, MYH10, P3H2, FSTL1, RP11-12A20.4, SEC23A, LMNB2, RAD51AP1, CLIC4, EXT1, FSCN1, RASSF8, CKAP5, HNRNPA1, ENAH, DEPDC1, WDHD1, VANGL2,
ACVR2B, ADGRA3, SLC20A1, SHC1, RRAS2, SALL1, PDIA6, LRRN1, KHDRBS1, SEMA6A, TRNP1, TPX2, SFRP1, ITGA2, KNSTRN, SALL2, ACTN1, GJA1, BZW1, CECR2, TCF7L1, ANLN, RCC2, MAP2K6, LTBP1,
WWC2, NUF2, RYK, ERCC2, TMEM200A, ARMCX2, MARVELD1, FOXM1, CIP2A, MYOF, NRG1, DBN1, RAN, SSB, MTAP, IGDCC3, MCFD2, RCN1, CALU, FAT1, FGD1, AKAP12, GINS1, USP44

Set: HMGA2 human tf ARCHS4 coexpression
